# Ki-1+ Anaplastic Large Cell Lymphoma

Organism: Homo sapiens
Source: DisGeNET, all sources
Class: Neoplastic Process

Score 0.3 or more (4):
- ALK (ALK receptor tyrosine kinase)
- STAT3 (signal transducer and activator of transcription 3)
- HSP90AA1 (heat shock protein 90 alpha family class A member 1)
- TWIST1 (twist family bHLH transcription factor 1)

Score 0.1 to 0.3 (5):
- ACVRL1 (activin A receptor like type 1)
- TNFRSF8 (TNF receptor superfamily member 8)
- NPM1 (nucleophosmin 1)
- SLPI (secretory leukocyte peptidase inhibitor)
- TP53 (tumor protein p53)

Score below 0.1, mostly text-mined (291):
IRF4, JUN, JUNB, MYC, TNF, CD274, BCL2, CDKN1B, DUSP22, IL1R1, COIL, WDR48, CDKN2A, FOS, FOSB, JUND, NOS1, NOS2, RTEL1, ATIC, BCL3, CEBPB, IGH, KIT, MCL1,
NCAM1, TPM3, PDLIM7, AKT1, ANPEP, FAS, CLU, EZH2, GZMB, IFNG, IL6, IL10, JAK3, LGALS1, MSN, NFKB1, NTRK1, PDGFRB, MAPK3, RPE65, UVRAG, TP63, CIB1, CKAP4, BATF3,
BSG, CASP3, MS4A1, TNFSF8, CDK6, CDKN1A, CDKN2B, CLTC, CCR3, COL15A1, DPP4, ETFA, IL2, IL2RA, IL5, IL17A, INSR, ISG20, MUC1, NOTCH1, PDGFRA, PIK3CA, PIK3CB, PIK3CD, PIK3CG,
PNLIP, PRF1, MAPK8, PTPN6, PTPN11, PTPRC, CLIP1, SNAP25, SOAT1, SPN, STAT1, TRBV20OR9-2, TIA1, TIMP1, VEGFA, WAS, NR0B2, BCL10, HERPUD1, TFG, SMUG1, PART1, EML4, MAGEH1, IL22,
FOXP3, KRT20, PWWP3A, MIR155, ADARB1, AHR, BIRC2, BIRC3, FASLG, RHOA, ARNT, BACH1, BAK1, BAX, CCND1, BCL2L1, BCL6, PRDM1, BRAF, BTK, CALM2, CAPG, CARS1, CASP8, CCNT1,
CD28, CD40, CD44, CD68, CDC42, CDK9, CD52, CCR8, MAP3K8, MAPK14, CSF1R, CSF2, CTNNB1, CYP51A1, DUSP5, E2F2, EGFR, EPHB2, ERBB4, ETS1, PTK2B, FGFR4, FKBP4, FOXO1, FOXO3,
FLT3, FLT4, FN1, FRA7H, MTOR, FUT1, FUT4, GLI1, CXCR3, GRB2, GTF2H4, HDAC1, HDAC2, HOXC5, HOXC6, HSPA1A, HSPA1B, ICAM1, ID2, IGF1, IL9, ITK, LDLR, TACSTD2, MCC,
CD46, MDK, CD99, MTAP, MYH9, NFATC1, NFKB2, NGF, PAEP, PAX5, PCYT1A, PDCD1, ABCB1, SERPINA1, SERPINB9, PKM, MAPK1, MAP2K7, PRSS1, PRSS2, PRSS3, PTBP1, PTEN, PTN, RAF1,
RAG1, RAG2, RB1, RENBP, RORC, RPL18A, RPS6, RPS6KB1, S100A1, S100A10, S100B, SCT, CCL5, CCL11, CCL17, CCL22, SHH, ST6GAL1, SQLE, STAT5B, TGFB1, TMOD1, TNFRSF1A, TNFRSF1B, TRAF1,
TRAF2, TYK2, WIPF1, YY1, ZAP70, CLTCL1, SKAP1, RIPK1, IL18R1, NRP1, CFLAR, ARHGEF7, SOCS3, DOK2, GRAP2, NAPSA, CXCL14, BCL2L11, TRAP1, EBI3, CD96, BATF, MRPL28, GNLY, SUB1,
PSIP1, CHP1, ZNF652, ZHX2, TRIM32, SMG1, TBC1D9, CADM1, NXT1, BLNK, ASCC1, GDE1, CROT, PRDM8, SLC12A9, RNF213, RBAK, TSPYL2, PDLIM2, CARS2, PDCD1LG2, TP53INP1, BMS1P20, IL17F, TCHHL1,
RPTN, RHOV, RGL4, HRNR, MIR146A, MIR150, MIR29A, MIR17HG, MIR135B, MIR494, LINC01013, CERNA3, H3P9, H3P42, H3P10, H3P40

UMLS: C0206180
